GO term: positive regulation of L-glutamate import across plasma membrane
Species: Canis lupus familiaris
Database: Gene Ontology annotations
Description: Any process that activates or increases the frequency, rate or extent of L-glutamate import into a cell.
Identifier: GO:0002038
Synonyms: up regulation of L-glutamate import; up-regulation of L-glutamate import; up-regulation of L-glutamate transport; upregulation of L-glutamate import
Parent terms: is a regulation of L-glutamate import across plasma membrane; is a positive regulation of organic acid transport; is a positive regulation of transmembrane transport; is a positive regulation of amino acid transport
Regulates: positively regulates L-glutamate import across plasma membrane
Aspect: biological process
Evidence codes: IEA electronic annotation

Genes annotated directly (1):
- ARL6IP1 (ARL6 interacting reticulophagy regulator 1): involved in, IEA
